Organism: Rattus norvegicus
Source: Rat Genome Database Pathway Ontology annotations
Evidence codes: ISO sequence orthology

Genes annotated directly: ISO from SMPDB (5):
- Tmlhe (trimethyllysine hydroxylase, epsilon)
- Shmt1 (serine hydroxymethyltransferase 1)
- Aldh9a1 (aldehyde dehydrogenase 9 family, member A1)
- Setd7 (SET domain containing 7, histone lysine methyltransferase)
- Bbox1 (gamma-butyrobetaine hydroxylase 1)

Pathway: carnitine biosynthetic pathway
Those metabolic reactions involved in the synthesis of carnitine. It involves the amino acids lysine and methionine and it largely occurs in the kidney and liver.
Identifier: PW:0002292
Parent terms: is a carnitine metabolic pathway
